microRNA set: AF001548.5
Species: Homo sapiens
Database: miEAA, NPInter mature

microRNAs (3):
hsa-miR-532-3p hsa-miR-335-3p hsa-miR-106a-3p
